carotid stenosis
Homo sapiens, Rat Genome Database disease ontology annotations

Narrowing or stricture of any part of the CAROTID ARTERIES, most often due to atherosclerotic plaque formation. Ulcerations may form in atherosclerotic plaques and induce THROMBUS formation. Platelet or cholesterol emboli may arise from stenotic carotid lesions and induce a TRANSIENT ISCHEMIC ATTACK; CEREBROVASCULAR ACCIDENT; or temporary blindness (AMAUROSIS FUGAX). (From Adams et al., Principles of Neurology, 6th ed, pp 822-3)

Identifier: DOID:13001
Synonyms: Carotid Artery Narrowing; Carotid Artery Narrowings; Carotid Artery Plaque; Carotid Artery Plaques; Carotid Artery Stenoses; Carotid Artery Stenosis
Parent terms: is a carotid artery disease; is a Arterial Occlusive Diseases
Child terms with annotated genes: Carotid Atherosclerosis (17)
Evidence codes: EXP inferred from experiment; IAGP association of genotype and phenotype; IEP expression pattern; ISO sequence orthology

Genes annotated directly (28):
- APOE (apolipoprotein E): EXP from CTD PMID:17243563
- CLEC11A (C-type lectin domain containing 11A): EXP from CTD PMID:26564003
- CNP (2',3'-cyclic nucleotide 3' phosphodiesterase): ISO PMID:17936728
- CXCL9 (C-X-C motif chemokine ligand 9): EXP from CTD PMID:26564003
- F2 (coagulation factor II, thrombin): IAGP PMID:15748240
- FABP2 (fatty acid binding protein 2): IAGP PMID:16013194
- GPX1 (glutathione peroxidase 1): ISO PMID:23426106
- IL4 (interleukin 4): treatment, ISO PMID:20498142
- ITGB3 (integrin subunit beta 3): ISO PMID:15007005
- LPA (lipoprotein(a)): IEP PMID:15748240
- MFN2 (mitofusin 2): treatment, ISO PMID:15322553
- MMP1 (matrix metallopeptidase 1): IAGP PMID:12364729
- MMP14 (matrix metallopeptidase 14): ISO PMID:16147977
- MMP2 (matrix metallopeptidase 2): ISO PMID:16147977
- MMP3 (matrix metallopeptidase 3): IAGP PMID:12364729
- MT2A (metallothionein 2A): IAGP PMID:17622311
- MTHFR (methylenetetrahydrofolate reductase): IAGP PMID:15748240
- NR1H3 (nuclear receptor subfamily 1 group H member 3): IEP PMID:16311343
- PKD2 (polycystin 2, transient receptor potential cation channel): IAGP from ClinVar PMID:25741868
- PLA2G7 (phospholipase A2 group VII): severity, IEP PMID:22075154
- PLEKHO2 (pleckstrin homology domain containing O2): IAGP from ClinVar PMID:25741868
- PROCR (protein C receptor): ISO PMID:21903947
- PTGIS (prostaglandin I2 synthase): IAGP PMID:28704403
- SPP1 (secreted phosphoprotein 1): EXP from CTD PMID:26564003
- TLR2 (toll like receptor 2): treatment, ISO PMID:22167462
- TLR4 (toll like receptor 4): treatment, ISO PMID:22167462
- TNFRSF11B (TNF receptor superfamily member 11b): EXP from CTD PMID:26564003
- VCAM1 (vascular cell adhesion molecule 1): ISO PMID:19958991

Shown not to apply (1):
- IL10 (interleukin 10): no association, IAGP PMID:16804000

Further genes annotated to more specific terms (16):
GLUL AGXT2 KMT2D GPX3 IFNB1 RBP4 HSPA1B ITLN1 HRG CCN1 SIRT1 FGF21 MMP9 PCSK5 FTO PHACTR1
